Unverricht-Lundborg syndrome
Danio rerio, Alliance of Genome Resources disease annotations

A progressive myoclonus epilepsy characterized by onset between 6 and 13 years of age of action- and stimulus-sensitive myoclonus, tonic-clonic seizures with ataxia, and a mild cognitive decline.

Identifier: DOID:3535
Synonyms: Baltic myoclonic epilepsies; Baltic myoclonic epilepsy; Baltic myoclonus; Baltic myoclonus epilepsies; Baltic myoclonus epilepsy; Epilepsy, Progressive Myoclonic 1
Parent terms: is a progressive myoclonus epilepsy; is a Nervous System Heredodegenerative Disorders
Child terms with annotated genes: progressive myoclonus epilepsy 1B (2); progressive myoclonus epilepsy 1A (3)
Evidence codes: IEA electronic annotation

Associated genes (3):
- cst14a.1 (cystatin 14a, tandem duplicate 1): implicated via orthology, IEA based on CSTB (Hsa), Cstb (Mmu)
- cst14a.2 (cystatin 14a, tandem duplicate 2): implicated via orthology, IEA based on CSTB (Hsa), Cstb (Mmu)
- cst14b.1 (cystatin 14b, tandem duplicate 1): implicated via orthology, IEA based on CSTB (Hsa), Cstb (Mmu)

Further genes annotated to more specific terms (2):
- prickle1a (prickle homolog 1a)
- prickle1b (prickle homolog 1b)
